Organism: Homo sapiens
Source: miEAA, miRWalk GO mature

microRNAs (12):
hsa-miR-34a-5p, hsa-miR-98-5p, hsa-miR-155-5p, hsa-miR-193b-3p, hsa-miR-342-5p, hsa-miR-145-5p, hsa-miR-20a-5p, hsa-miR-7-5p, hsa-miR-1-3p, hsa-miR-1226-3p, hsa-let-7d-5p, hsa-miR-9-5p

microRNA set: GO0044597 daunorubicin metabolic process
